HOXA5 (homeobox A5)
Homo sapiens, DoRothEA, low-confidence levels D and E

Confidence scale: A (highest, curated) to E (lowest, predicted from motifs or co-expression)

Confidence E, positive mode of regulation (462):
ABI2 ABLIM1 ABRAXAS1 ABTB3 ACVR2B ADAM19 ADAM32 ADAMTS19 ADH4 ADNP2 AFM AGPAT4 AGTR2 AHRR AIMP1 AKAP9 AKR1D1 ALDH7A1 ANKRD30B ANKRD34A ANKS4B ANKS6 AP2A1 ARHGAP6 ARHGEF1
ARRDC4 ARRDC5 ART4 ATG14 ATP6V0A1 ATP8A1 BABAM1 BEAN1 BEX1 BLTP1 BMI1 BNC2 BPHL BSND BTG2 BZW1 CACNB1 CALB2 CALM1 CAPN7 CAPSL CATSPER2 CCDC159 CCDC171 CCDC82
CCKAR CCNB1IP1 CCR3 CD36 CDH10 CDO1 CDS2 CDY1 CDY2A CEMIP2 CENPA CER1 CFAP161 CFAP61 CHID1 CHMP1B CLDN18 CLEC4A CLIP1 CLLU1 CLMN CLUL1 CNOT4 CNOT7 CNR2
CNTROB COPS3 COX7B2 CPNE4 CPPED1 CREBRF CREM CRNKL1 CSF2RA CSTF2T CTSS CUL3 CXorf38 CYB5R3 CYYR1 DAB2 DCAF10 DDO DDX5 DDX60 DHX30 DHX40 DIAPH1 DLC1 DMD
DMRTA2 DNAH6 DNAJC17 DOCK9 DPP10 DSC1 DYNC1I1 DYRK3 ECE2 ECSIT EDEM1 EDNRA EDRF1 EFCAB12 EIF2AK4 EIF3A EIF4G3 ELL2 ELP2 ELP4 EMB ENOX2 ENPP3 EOMES EPB41L5
EPHX1 EPM2AIP1 EPS15L1 ERC1 EREG ERICH3 ESX1 EXPH5 FADD FAF1 FAM135A FAM227B FCER1A FERMT1 FGF20 FGFRL1 FOLR2 FOXK1 FOXP2 FRAS1 FRMD3 FUNDC2 FYCO1 GADL1 GALNT16
GBA3 GBP1 GBP2 GDAP1L1 GJC3 GLDC GLRB GOPC GPD2 GPM6B GPR143 GPR161 GRIA2 GRID2 GSG1 H3C13 H4C5 HACE1 HERC6 HERPUD1 HHIP HIKESHI HK1 HLA-E HMGCS2
HNF1B HNRNPCL1 HNRNPCL2 HNRNPCL3 HOXA2 HOXA3 HOXA4 HOXA6 HOXA7 HOXA9 HOXB3 HOXB4 HOXB5 HOXB6 HOXB7 HOXC4 HOXD8 HSD17B2 HTR4 IBTK ID2 ID3 IFT80 IGDCC3 IL18
IL20RB ILF2 INSC INTS13 INTS7 KCNT2 KDM3B KIF20B KLHL5 KLHL9 KLRB1 KLRC3 KLRC4 KLRK1 KNTC1 KRTAP1-4 KRTAP2-4 KRTAP22-2 KRTAP6-3 LAIR1 LAIR2 LARP4 LCA5L LCP1 LIPI
LMO1 LNX1 LRBA LRRC61 LUC7L LYAR MAB21L1 MAEA MAGEC2 MAGED4 MAGED4B MARCHF9 MARCKS MARS1 MAT2B MBD5 MC2R MCM3AP MCMBP MFSD12 MFSD6L MGAT4C MGMT MLH1 MON1A
MROH7 MRTFB MS4A13 MSANTD2 MTERF3 MTMR10 MYF6 MYH10 MYH13 MYOF NAA40 NAALADL2 NAXE NCAM1 NCOR1 NEDD4L NF1 NPIPB13 NPIPB3 NPIPB5 NPIPB6 NPIPB9 NR3C1 NUDCD3 NUMB
OAZ3 ODAPH OR10X1 OR13C8 OR1A1 OR2T33 OR4C6 OR4D6 OR51A4 OR51B6 OR5V1 OR6V1 ORC5 OSBPL3 PARD3 PCDH11X PCDHGA8 PDE4D PDE4DIP PDGFA PDHB PGAP2 PGR PHF12 PHF24
PHGDH PHTF1 PIEZO2 PKD1L2 PLCB4 PLXDC2 PLXNC1 POLA2 PPP1R36 PPP1R42 PPP4R3A PPP5C PRAMEF11 PRAMEF2 PRAMEF4 PRAMEF5 PRAMEF6 PRAMEF9 PRDM1 PRPF40A PSMB5 PSMD5 PTBP2 PTGS1 PTN
PTPN13 PTPRB PUS10 PVRIG PXYLP1 RAD52 RADX RAF1 RANBP6 RAPGEF4 RDH8 REDIC1 RERG RGS22 RMC1 RNASE12 RNF133 ROBO2 ROBO3 RTN1 SACM1L SAMD13 SAMD4A SCAF11 SCHIP1
SDC2 SDC3 SDCBP SEC22A SERPINB10 SERPINB4 SERPIND1 SH3BP5 SH3KBP1 SKAP2 SLC16A3 SLC25A19 SLC2A2 SLC35C1 SLC35G1 SLC39A12 SLC5A10 SLC60A2 SLCO1A2 SLITRK1 SLN SMARCAD1 SMCHD1 SNTG1 SNX18
SOSTDC1 SPAST SPHK1 SPICE1 SPIRE2 SPMIP6 SPOCD1 SRPK2 SRSF11 STAT2 STK38L STMN4 STPG1 STS SULT2B1 SYNE2 SYT17 SYT3 SYTL3 TANC2 TAS1R2 TCEA2 TCTA TENT5C TGM5
TGOLN2 TH THSD7A THSD7B TMCO6 TMEM131 TMEM165 TMEM26 TMTC1 TMX4 TNFRSF1B TNP1 TOP2B TOPORS TOX2 TOX4 TP53 TPO TRAPPC3L TRIB2 TRIM38 TRMT44 TRPM8 TSGA13 TTC21A
TTC21B TTC39B TTI2 TXLNB TYR TYRP1 UBE2I UCK2 UGT2B15 UGT2B17 UNC13C UQCRHL USP11 USP14 USP42 VANGL2 VTI1A WASHC2C WTAP YAP1 ZAR1L ZBTB20 ZFAND5 ZFHX4 ZFP82
ZFYVE19 ZNF12 ZNF263 ZNF281 ZNF385B ZNF460 ZNF488 ZNF608 ZNF610 ZNF672 ZNF711 ZPLD1
